GO term: resolution of mitotic recombination intermediates
Species: Bos taurus
Database: Gene Ontology annotations
Description: The cleavage and rejoining of intermediates, mitotic recombination to produce two intact molecules in which genetic material has been exchanged.
Identifier: GO:0071140
Parent terms: is a resolution of DNA recombination intermediates; part of mitotic recombination
Aspect: biological process
Evidence codes: IBA biological aspect of ancestor; IEA electronic annotation; ISS sequence or structural similarity

Genes annotated directly (4):
- EME1 (essential meiotic structure-specific endonuclease 1): involved in, IEA
- GEN1 (GEN1 Holliday junction 5' flap endonuclease): involved in, IEA
- MUS81 (MUS81 structure-specific endonuclease subunit): involved in, IEA
- XRCC3 (X-ray repair cross complementing 3): involved in, ISS; IBA
